ZBTB21 (Homo sapiens): relations recorded in curated interaction databases

ZBTB21 interacts with ABTB1 (IntAct/BioGRID) [PMID 28514442, 33961781]; AFDN (IntAct/BioGRID) [PMID 27173435]; AGAP1 (IntAct/BioGRID) [PMID 27173435]; ANKRD34A (IntAct/BioGRID) [PMID 27173435]; AR (IntAct/BioGRID) [PMID 33640491]; ATRX (BioGRID) [PMID 34162889]; BAIAP2 (IntAct/BioGRID) [PMID 27173435]; BRD1 (BioGRID) [PMID 31753913]; BRD4 (BioGRID) [PMID 32416067]; CAMSAP2 (IntAct/BioGRID) [PMID 27173435]; CASQ2 (IntAct/BioGRID) [PMID 26186194, 28514442, 33961781]; CBX3 (BioGRID) [PMID 34079125]; CBY1 (IntAct/BioGRID) [PMID 27173435]; CCDC8 (BioGRID) [PMID 24711643]; CDC25B (IntAct/BioGRID) [PMID 27173435]; CDC25C (IntAct/BioGRID) [PMID 27173435]; CDK16 (IntAct/BioGRID) [PMID 27173435]; CETN1 (IntAct/BioGRID) [PMID 28514442, 33961781]; CGN (IntAct/BioGRID) [PMID 27173435]; CHCHD4 (BioGRID) [PMID 33961781]; CHEK1 (IntAct/BioGRID) [PMID 27173435]; CIC (BioGRID) [PMID 29844126]; CLEC11A (BioGRID) [PMID 33961781]; COIL (BioGRID) [PMID 34079125]; CPSF1 (BioGRID) [PMID 29395067].
ZBTB21 interacts with CREB1 (IntAct/BioGRID) [PMID 25609649]; CRTC2 (IntAct/BioGRID) [PMID 27173435]; CRTC3 (IntAct/BioGRID) [PMID 27173435]; CSNK1A1 (IntAct/BioGRID) [PMID 27173435]; CUL3 (BioGRID) [PMID 35563538]; CWC25 (IntAct/BioGRID) [PMID 27173435]; DACT3 (IntAct/BioGRID) [PMID 27173435]; DCLK1 (IntAct/BioGRID) [PMID 27173435]; DCP1A (IntAct/BioGRID) [PMID 27173435]; DENND1A (IntAct/BioGRID) [PMID 27173435]; DENND4A (IntAct/BioGRID) [PMID 27173435]; DENND4C (IntAct/BioGRID) [PMID 27173435]; DEPDC1B (IntAct/BioGRID) [PMID 27173435]; DYNLT1 (BioGRID) [PMID 26638075]; EDC3 (IntAct/BioGRID) [PMID 27173435]; EIF4E2 (IntAct/BioGRID) [PMID 27173435]; FAM110A (IntAct/BioGRID) [PMID 27173435]; FAM110B (IntAct/BioGRID) [PMID 27173435]; FAM53C (IntAct/BioGRID) [PMID 27173435]; FBXL17 (IntAct) [PMID 30190310]; FBXO38 (BioGRID) [PMID 30804394]; FGD6 (IntAct/BioGRID) [PMID 27173435]; FHIP1B (IntAct) [PMID 34882091]; FHL3 (IntAct/BioGRID) [PMID 26186194, 28514442, 33961781]; GAB2 (IntAct/BioGRID) [PMID 27173435].
ZBTB21 interacts with GATA4 (BioGRID) [PMID 35182466]; GIGYF1 (IntAct/BioGRID) [PMID 27173435]; GIGYF2 (IntAct/BioGRID) [PMID 27173435]; GOLGA2 (BioGRID) [PMID 34079125]; GSTA1 (IntAct/BioGRID) [PMID 26186194, 28514442]; H3-3A (BioGRID) [PMID 36089195]; H3-3B (BioGRID) [PMID 36089195]; HDAC1 (BioGRID) [PMID 34709266]; HDAC4 (IntAct/BioGRID) [PMID 27173435]; HDAC5 (IntAct/BioGRID) [PMID 27173435]; HDAC7 (IntAct/BioGRID) [PMID 27173435]; HIF1AN (BioGRID) [PMID 26972000]; HNF4A (IntAct/BioGRID) [PMID 35140242]; INPP5E (IntAct/BioGRID) [PMID 27173435]; KBTBD7 (IntAct/BioGRID) [PMID 28514442, 33961781]; KCTD3 (IntAct/BioGRID) [PMID 27173435]; KDM1A (BioGRID) [PMID 34709266]; KIF13B (IntAct/BioGRID) [PMID 27173435]; KIF1B (IntAct/BioGRID) [PMID 27173435]; KIF1C (IntAct/BioGRID) [PMID 27173435]; KLHL29 (BioGRID) [PMID 24778252]; KSR1 (IntAct/BioGRID) [PMID 27173435]; LARP1 (IntAct/BioGRID) [PMID 27173435]; LIMA1 (IntAct/BioGRID) [PMID 27173435]; LPIN3 (IntAct/BioGRID) [PMID 27173435].
ZBTB21 interacts with LRFN1 (IntAct/BioGRID) [PMID 27173435]; MAD2L1 (BioGRID) [PMID 33961781]; MAGI1 (IntAct/BioGRID) [PMID 27173435]; MAP3K21 (IntAct/BioGRID) [PMID 27173435]; MAPKAP1 (IntAct/BioGRID) [PMID 27173435]; MAST3 (IntAct/BioGRID) [PMID 27173435]; MELK (IntAct/BioGRID) [PMID 27173435]; MICALL1 (IntAct/BioGRID) [PMID 27173435]; MTFR1L (IntAct/BioGRID) [PMID 27173435]; NAA40 (BioGRID) [PMID 33916271]; NADK (IntAct/BioGRID) [PMID 27173435]; NAP1L5 (IntAct/BioGRID) [PMID 26186194, 28514442]; NAV1 (IntAct/BioGRID) [PMID 27173435]; NF1 (IntAct/BioGRID) [PMID 27173435]; NHLH1 (IntAct/BioGRID) [PMID 35140242]; NOTCH2 (BioGRID) [PMID 33961781]; NPM1 (BioGRID) [PMID 35271311]; NUBP1 (BioGRID) [PMID 33961781]; OSBPL6 (IntAct/BioGRID) [PMID 27173435]; OTUB1 (IntAct/BioGRID) [PMID 26752685]; PANK2 (IntAct/BioGRID) [PMID 27173435]; PARN (BioGRID) [PMID 29395067]; PARP1 (BioGRID) [PMID 34079125]; PASK (BioGRID) [PMID 24778252]; PHLDB2 (IntAct/BioGRID) [PMID 27173435].
ZBTB21 interacts with PLEKHA5 (IntAct/BioGRID) [PMID 27173435]; PLEKHA7 (IntAct/BioGRID) [PMID 27173435]; POLE2 (IntAct/BioGRID) [PMID 28514442]; PPM1H (IntAct/BioGRID) [PMID 27173435]; PPP2R2B (IntAct/BioGRID) [PMID 19156129]; PPP2R2D (IntAct/BioGRID) [PMID 28514442, 33961781]; PRICKLE3 (IntAct/BioGRID) [PMID 28514442, 33961781]; PRNP (BioGRID) [PMID 36543142]; PSME3 (BioGRID) [PMID 35271311]; PTPN13 (IntAct/BioGRID) [PMID 27173435]; PTPN14 (IntAct/BioGRID) [PMID 27173435]; PTX3 (BioGRID) [PMID 33961781]; RAB11FIP2 (IntAct/BioGRID) [PMID 27173435]; RALGPS2 (IntAct/BioGRID) [PMID 27173435]; RARA (BioGRID) [PMID 35271311]; RASAL2 (IntAct/BioGRID) [PMID 27173435]; RCOR1 (BioGRID) [PMID 34709266]; REEP3 (IntAct/BioGRID) [PMID 27173435]; RPTOR (IntAct/BioGRID) [PMID 27173435]; RTKN (IntAct/BioGRID) [PMID 27173435]; S100A2 (BioGRID) [PMID 33961781]; S100B (BioGRID) [PMID 33961781]; SFN (IntAct/BioGRID) [PMID 36931259]; SH3BP4 (IntAct/BioGRID) [PMID 27173435]; SH3PXD2A (IntAct/BioGRID) [PMID 27173435].
ZBTB21 interacts with SH3RF3 (IntAct/BioGRID) [PMID 27173435]; SIPA1L1 (IntAct/BioGRID) [PMID 27173435]; SLX4 (BioGRID) [PMID 37071664]; SNRNP40 (BioGRID) [PMID 37689310]; SRGAP2 (IntAct/BioGRID) [PMID 27173435]; SRSF12 (IntAct/BioGRID) [PMID 27173435]; STARD13 (IntAct/BioGRID) [PMID 27173435]; SUMO2 (BioGRID) [PMID 20797634]; SYDE1 (IntAct/BioGRID) [PMID 27173435]; TANC2 (IntAct/BioGRID) [PMID 27173435]; TBC1D1 (IntAct/BioGRID) [PMID 27173435]; TBC1D25 (IntAct/BioGRID) [PMID 27173435]; TCTE1 (IntAct) [PMID 26638075]; TERF2IP (BioGRID) [PMID 34079125]; TESK2 (IntAct/BioGRID) [PMID 27173435]; TEX19 (BioGRID) [PMID 33961781]; TIAM1 (IntAct/BioGRID) [PMID 27173435]; TIPARP (BioGRID) [PMID 35439318]; TNNC2 (BioGRID) [PMID 33961781]; TP53 (BioGRID) [PMID 34795231]; TUBB4B (BioGRID) [PMID 35271311]; USP21 (IntAct/BioGRID) [PMID 27173435]; VIRMA (BioGRID) [PMID 29507755]; YWHAB (IntAct/BioGRID) [PMID 28514442, 33961781, 35271311, 36931259]; YWHAE (IntAct/BioGRID) [PMID 35271311, 36931259].
ZBTB21 interacts with YWHAG (IntAct/BioGRID) [PMID 15324660, 17353931, 28514442, 33961781, 35271311, 36931259]; YWHAH (IntAct/BioGRID) [PMID 28514442, 33961781, 35271311, 36931259]; YWHAQ (IntAct/BioGRID) [PMID 28514442, 33961781, 35271311, 36931259]; YWHAZ (IntAct/BioGRID) [PMID 35271311, 36931259]; ZBTB14 (BioGRID) [PMID 15629158]; ZMYM2 (BioGRID) [PMID 32891193]; ZNF330 (BioGRID) [PMID 34079125]; ZNF638 (IntAct/BioGRID) [PMID 27173435]; ZNRD2 (IntAct/BioGRID) [PMID 28514442].